# ZNF623 (zinc finger protein 623)

Organism: Homo sapiens
Source: ChEA3 tissue library, all tissues
Content: genes co-expressed with the factor in samples of this tissue

Co-expressed genes (300):
LRRC74BNL, AD000091.3, RP11-29O6.2, KIR3DX1, SLC25A6P2, RPL29P25, MMP23A, RPL23AP16, RP11-543B16.2, RPL9P31, SLC25A26, RP11-384B12.2, MMP23B, RP11-485M7.1, RPS20P14, RPS4XP8, UBBP2, PMM1, RP1-159A19.3, TPT1P12, RPL36AP15, RPS6P16, RP11-397P13.7, KB-1582A10.1, SACK1F,
BOLA1, TMEM200B, RP11-296O14.1, RP11-112N23.1, RP11-524O24.2, AC005086.3, YTHDF2P1, TPT1P4, CTD-2248H3.1, MAP2K6, RPS7P8, EDC3, RPL23AP96, FLJ42102, RPS7P7, CSMD3, LAMTOR5, RP11-67P15.1, RPS2P41, COX4I1P2, ZNF793, RP11-12A20.4, PANK2, CTB-88F18.3, MTERF2,
CARM1LP, SNRPGP14, POT1, RPL6P29, LIPT1, GOLGA2P2Y, HSBP1, RPL37P6, AC093698.1, CA5A, SLC7A14, KIAA0408, ZNF891, HLA-J, RPL26P37, AFF4, RP11-262D11.2, ZNF829, RP11-462L8.2, AC025335.1, RP11-169L17.3, LETM1P2, SETDB1, DFFA, RPL23AP77,
KRT18P14, ZSCAN5A, ZEB1, TMEM213, ZNF445, DACT3, CRB1, MRPS18B, ARL17A, PAK6, EEF1DP3, PCDH11X, HINFP, RP11-85G20.2, RO60, HCAR1, NOL9, HELZ, LRIG2, ZNF519, ZNF713, METTL6, RP11-52I18.1, MED13, IQANK1,
VAPB, ZNF662, ZNF443, RPS4XP7, RP11-630I5.1, ZNF8, EVA1A, CFAP299, ZNF850, RPS4XP1, USP8, XIAP, ZBTB25, MAPKAPK5, GTF2IRD2, SLC35E3, PAICSP4, RP11-851M3.1, GPATCH2L, PANO1, RP11-182J1.14, HOOK3, ZNF814, FOXK1, STOML1,
ZNF774, ZNF587, RPL5P29, ZNF506, ZNF101, TMEM128, RP11-456J20.1, FTO, ZNF226, ARPIN, TCEANC2, RBFOX2, RGS3, RPL23AP75, ZNF224, ACVR2B, DDX3P1, RPL23AP55, FRK, ZBTB8B, PDZD7, ZNF431, ARIH2OS, AGO3, KDM5B,
HEY2, PEX26, CCDC122, SCAND2P, FAM241A, ELP3, CCDC169, INAVA, MSH5, HACE1, ZNF785, SYNE4, AACS, TRIM73, ACOT11, SLC25A16, NUMBL, POMK, RP11-551L14.4, POLR3A, RPS6KA5, ZNF788P, RP11-2I17.1, SLC33A1, ZZZ3,
RPSAP36, FSIP2, KCNC4, EIF1AD, CATSPERT, ZNF605, ZNF37A, SERAC1, LRRC37A5P, MGA, CCDC14, ZNF556, URB1, RPAP2, WTIP, PHACTR4, ZNF26, L2HGDH, TRAPPC2B, KIAA1328, CEACAM22P, NPFFR1, GK5, TAOK1, C15orf40,
RP11-157F20.1, TANC2, DNA2, ZBTB37, ASB3, TBC1D32, ERVW-1, ZNF283, ARID1B, SLC4A8, SACS, SHISA9, ACBD7, TMEM106B, ZNF280D, PHACTR3, EXD1, AC007559.1, C1QL3, ADAM32, ITGA6, CDKL5, RP11-864G5.1, ASCC1, RP11-146N23.1,
FBXO27, EFCAB12, ZNF347, HOXA13, APPBP2, KB-1980E6.2, BLOC1S6, RPS7P1, UBR5, VPS53, EXD3, RPL23AP32, XPNPEP3, TMC1, S1PR3, SIKE1, SP3, SCLY, TMEM266, ARGFXP1, RP11-566K19.12, PWWP2A, DHFR2, AVL9, SEC14L6,
PTK2, TIGD1, PCDHGB8P, PCNX4, PYGO1, RPS7P11, ZNF273, WDPCP, BPHL, C6orf141, MCF2L2, LINC02898, DDHD1, AC009502.1, DOCK7, ZNF197, KPNA5, FAM221A, TMEM182, KIAA0586, ZNF483, PRR34, CEP95, ATP5F1EP2, RBM12B,
RP11-345J4.6, ADGRD2, TNPO1, LHFPL5, ARHGEF12, SHPRH, TSPAN10, SNX29P2, GPR137C, PXMP4, FBXL2, C5AR2, PDE12, ZKSCAN1, SYNRG, PCSK7, GSTO2, RP5-1000K24.2, CBX5, TMEM169, C2CD3, RAD51D, CFAP221, ZC3H11D, ZNF714
